Organism: Homo sapiens
Source: Enrichr library Rare Diseases AutoRIF Gene Lists
Set type: genes associated with a disease
Resource: https://amp.pharm.mssm.edu/geneshot/

Genes (145):
- GALT (galactose-1-phosphate uridylyltransferase)
- ZBTB20 (zinc finger and BTB domain containing 20)
- BMP2 (bone morphogenetic protein 2)
- SCD (stearoyl-CoA desaturase)
- ASL (argininosuccinate lyase)
- FNDC5 (fibronectin type III domain containing 5)
- PDK4 (pyruvate dehydrogenase kinase 4)
- SREBF1 (sterol regulatory element binding transcription factor 1)
- HP (haptoglobin)
- MLXIPL (MLX interacting protein like)
- HSPB1 (heat shock protein family B (small) member 1)
- BAD (BCL2 associated agonist of cell death)
- C2 (complement C2)
- GSS (glutathione synthetase)
- GAPDH (glyceraldehyde-3-phosphate dehydrogenase)
- REN (renin)
- IK (IK cytokine)
- NFE2L2 (NFE2 like bZIP transcription factor 2)
- RETNLB (resistin like beta)
- IL6 (interleukin 6)
- SIRT1 (sirtuin 1)
- ATF3 (activating transcription factor 3)
- AFP (alpha fetoprotein)
- HMOX1 (heme oxygenase 1)
- MYC (MYC proto-oncogene, bHLH transcription factor)
- H6PD (hexose-6-phosphate dehydrogenase/glucose 1-dehydrogenase)
- CYBB (cytochrome b-245 beta chain)
- MPI (mannose phosphate isomerase)
- PYY (peptide YY)
- RHO (rhodopsin)
- CD74 (CD74 molecule)
- PALM (paralemmin)
- HIF1A (hypoxia inducible factor 1 subunit alpha)
- ABCA1 (ATP binding cassette subfamily A member 1)
- MNT (MAX network transcriptional repressor)
- CD4 (CD4 molecule)
- CBS (cystathionine beta-synthase)
- MSC (musculin)
- F2 (coagulation factor II, thrombin)
- COL1A2 (collagen type I alpha 2 chain)
- POLE (DNA polymerase epsilon, catalytic subunit)
- PTH (parathyroid hormone)
- HEBP1 (heme binding protein 1)
- HIRA (histone cell cycle regulator)
- FBP1 (fructose-bisphosphatase 1)
- XBP1 (X-box binding protein 1)
- MED1 (mediator complex subunit 1)
- TCF3 (transcription factor 3)
- TYR (tyrosinase)
- ADRA2A (adrenoceptor alpha 2A)
- ZBTB2 (zinc finger and BTB domain containing 2)
- AGRP (agouti related neuropeptide)
- CCL4 (C-C motif chemokine ligand 4)
- ANGPTL4 (angiopoietin like 4)
- MAPK8 (mitogen-activated protein kinase 8)
- C6 (complement C6)
- TST (thiosulfate sulfurtransferase)
- G6PC1 (glucose-6-phosphatase catalytic subunit 1)
- RETN (resistin)
- FER (FER tyrosine kinase)
- LCT (lactase)
- HPRT1 (hypoxanthine phosphoribosyltransferase 1)
- CD36 (CD36 molecule (CD36 blood group))
- BAX (BCL2 associated X, apoptosis regulator)
- PANK2 (pantothenate kinase 2)
- SIRT6 (sirtuin 6)
- ACE2 (angiotensin converting enzyme 2)
- MOGAT1 (monoacylglycerol O-acyltransferase 1)
- CAPN3 (calpain 3)
- CD63 (CD63 molecule)
- TNF (tumor necrosis factor)
- LPL (lipoprotein lipase)
- G6PD (glucose-6-phosphate dehydrogenase)
- MGAT1 (alpha-1,3-mannosyl-glycoprotein 2-beta-N-acetylglucosaminyltransferase)
- GGH (gamma-glutamyl hydrolase)
- C3 (complement C3)
- MT-ND4 (mitochondrially encoded NADH dehydrogenase 4)
- ACTG2 (actin gamma 2, smooth muscle)
- TF (transferrin)
- VMP1 (vacuole membrane protein 1)
- PGC (progastricsin)
- ALDOB (aldolase, fructose-bisphosphate B)
- SGK1 (serum/glucocorticoid regulated kinase 1)
- ATP6AP2 (ATPase H+ transporting accessory protein 2)
- MPO (myeloperoxidase)
- TG (thyroglobulin)
- CA2 (carbonic anhydrase 2)
- CYP3A4 (cytochrome P450 family 3 subfamily A member 4)
- MT-ND2 (mitochondrially encoded NADH dehydrogenase 2)
- HBA1 (hemoglobin subunit alpha 1)
- TEC (tec protein tyrosine kinase)
- FOS (Fos proto-oncogene, AP-1 transcription factor subunit)
- APOB (apolipoprotein B)
- CD3E (CD3 epsilon subunit of T-cell receptor complex)
- GK (glycerol kinase)
- GIP (gastric inhibitory polypeptide)
- NR1H3 (nuclear receptor subfamily 1 group H member 3)
- AIP (AHR interacting HSP90 co-chaperone)
- NLRP3 (NLR family pyrin domain containing 3)
- LOX (lysyl oxidase)
- HGD (homogentisate 1,2-dioxygenase)
- AGA (aspartylglucosaminidase)
- APC (APC regulator of Wnt signaling pathway)
- CASP3 (caspase 3)
- MTR (5-methyltetrahydrofolate-homocysteine methyltransferase)
- ACOX1 (acyl-CoA oxidase 1)
- MARS1 (methionyl-tRNA synthetase 1)
- SLC2A8 (solute carrier family 2 member 8)
- DAO (D-amino acid oxidase)
- DDIT3 (DNA damage inducible transcript 3)
- IRS2 (insulin receptor substrate 2)
- CIDEC (cell death inducing DFFA like effector c)
- ICAM1 (intercellular adhesion molecule 1)
- BACH1 (BTB domain and CNC homolog 1)
- MALL (mal, T cell differentiation protein like)
- MLC1 (modulator of VRAC current 1)
- RYR2 (ryanodine receptor 2)
- FAS (Fas cell surface death receptor)
- NANOG (Nanog homeobox)
- NPY (neuropeptide Y)
- TTPA (alpha tocopherol transfer protein)
- MT-ND5 (mitochondrially encoded NADH dehydrogenase 5)
- PPARGC1A (PPARG coactivator 1 alpha)
- CYP3A5 (cytochrome P450 family 3 subfamily A member 5)
- NNT (nicotinamide nucleotide transhydrogenase)
- MTOR (mechanistic target of rapamycin kinase)
- CHIA (chitinase acidic)
- ANG (angiogenin)
- ACE (angiotensin I converting enzyme)
- SLC2A2 (solute carrier family 2 member 2)
- ADIPOR2 (adiponectin receptor 2)
- SLC5A9 (solute carrier family 5 member 9)
- RALBP1 (ralA binding protein 1)
- CRP (C-reactive protein)
- MAL (mal, T cell differentiation protein (MAL blood group))
- ITCH (itchy E3 ubiquitin protein ligase)
- GAL (galanin and GMAP prepropeptide)
- IRS1 (insulin receptor substrate 1)
- SCAP (SREBF chaperone)
- BLM (BLM RecQ like helicase)
- KHK (ketohexokinase)
- NQO1 (NAD(P)H quinone dehydrogenase 1)
- IGFBP1 (insulin like growth factor binding protein 1)
- CTNS (cystinosin, lysosomal cystine transporter)
- FOXA1 (forkhead box A1)

Gene set: Hereditary fructose intolerance
